SNED1
Homo sapiens, miEAA, miRTarBase mature

microRNAs (16):
- hsa-miR-103a-2-5p
- hsa-miR-124-3p
- hsa-miR-135a-5p
- hsa-miR-135b-5p
- hsa-miR-335-5p
- hsa-miR-3680-3p
- hsa-miR-450b-5p
- hsa-miR-4666b
- hsa-miR-4753-5p
- hsa-miR-4775
- hsa-miR-5011-3p
- hsa-miR-506-3p
- hsa-miR-507
- hsa-miR-557
- hsa-miR-590-3p
- hsa-miR-6815-3p
